denticle row 3
Drosophila melanogaster, FlyBase phenotype annotations (phenotypic class, or the anatomical structure affected)

Third from anterior-most row of denticles in the ventral denticle belt.

Identifier: FBbt:00005204
Parent terms: is a denticle row

Genes whose perturbation gives this phenotype (6):
- Ser (Serrate): Ser<RX82> PMID:16125166; Ser<rev6-1> PMID:10101132; Ser<5A29> PMID:10101132; 1 more
- hh (hedgehog): hh<AC> PMID:12586063; hh<AC> PMID:10428032
- tsh (teashirt): tsh<8> PMID:15936749
- ci (cubitus interruptus): ci<94> (ectopic) PMID:11784100; ci<Ce-2> PMID:10428032
- wg (wingless): wg<PE2.hs.Tag:HA> PMID:9367428; wg<PE2.hs> PMID:9367428; wg<l-17> (ectopic) PMID:11784100
- mid (midline): mid<unspecified>
